PRDM6 (PR/SET domain 6)
Homo sapiens, ChEA3, Enrichr query co-occurrence library

Content: the 300 genes that most often appear with the factor in gene lists submitted for enrichment analysis

Co-occurring genes (298):
DLEC1, PDGFRA, PITX2, MEIS2, OSER1, MEIS1, TBX2, RUNX1T1, PXDN, PCDH7, SLIT2, SLIT1, PRRX1, IGFBP5, MECOM, FOXF1, BNC2, PRKG1, COL1A1, EBF1, CXCL12, EBF3, FAT4, EBF2, NPRL3,
HMCN1, ZFPM2, LPAR1, NR2F2, SMOC2, MN1, EPHA3, HAND2, CXCL10, CDH11, FOXF2, DDR2, FOXP2, WNT5A, NR2F1, KIF26B, GATA6, SLC6A2, COL5A1, PTP4A3, LEF1, CYP26B1, TINAGL1, BMP4, FBN1,
FGFR2, TBX3, TWIST1, COL1A2, PRICKLE1, MSX2, THBS1, ZFHX4, TCF21, NTN1, FOXC1, MAFB, VCAN, KCNMA1, FLRT2, EPHA7, SVEP1, CADPS2, TNS1, UNC5C, ALDH1A2, CYP1B1, BMPER, COL12A1, HAND1,
NELL2, PDZRN3, FLT1, CRISPLD2, ADAMTS2, SULF1, GLI2, MSX1, CACNA1A, SDK1, SOX6, TBX18, TBX15, ITGA8, CHD6, NRP1, GLI3, COL3A1, NR4A2, ALX4, MAF, BMP7, LOXL2, IGFBP3, GFRA1,
GATA3, MLF2, SFRP1, DCN, FGFR1, PLPPR3, ZFHX3, BMP6, NPNT, FBN2, ZEB2, PXMP2, GAS1, AFF3, PRDM16, FLI1, SERPINB8, ANK1, HIC1, PGM5, FN1, AURKB, GATA4, EFNA5, NCOA3,
EDIL3, SFRP2, COLEC12, RORA, COL14A1, HHIP, TENM4, EFNB2, MRC2, MYLK, TSPAN18, ITGA11, COL5A2, EYA2, SORCS2, NTM, ADAM12, RGMA, ADGRA2, CACNA1C, CLSTN2, BCL11B, EGFLAM, NFIA, DPYSL2,
CCN1, CCN2, RELN, EYA4, ESRRG, BMP2, COL2A1, BDNF, IGF2, IGF1, LTBP1, FOXC2, TNXB, OSR2, SEMA6A, FLNC, MMP2, ZBTB16, DAB2, FGFR3, PTPRD, NAV2, TSHZ3, TAGLN, CREB5,
PITX1, PDE3A, GPC6, TFAP2A, PROX1, SPON1, FOXQ1, SNCAIP, COL6A3, HHAT, SOX11, FST, DACH1, FBXL7, PIEZO2, ACTA2, MME, AKAP12, SATB2, POSTN, NTRK2, CCN4, MEF2C, CELSR1, PTGIS,
GATA2, BCL11A, SNAI2, HLX, NFIB, SMAD6, RSPO3, PRDM1, SMIM29, FBLN5, FOXA1, SIX2, TMTC1, SIX1, MYH11, NR4A3, LMX1B, SEMA3C, LHX2, MRTFA, SALL1, TIMP3, MFAP4, IGFBP2, COL8A2,
MGP, COL4A2, GDNF, RUNX1, LRIG1, ADAMTS15, LUM, RYR2, NRN1, ROBO2, PAPPA, RBMS3, FAT3, CADM1, THSD4, EFEMP1, VGLL3, ATF3, GUCY1A1, TBX5, MYOF, IRX3, GHR, HAS2, ADAMTS5,
PDE10A, EPAS1, EN1, KLF4, EDNRB, SEMA6D, GDF6, PKNOX2, THBS2, LOX, NCKAP5, NTF3, WNT11, CYP26A1, CELF2, PGR, ESR1, SCARF2, PCDHB16, LAMA2, MEOX2, NR5A2, TGFB2, FIBIN, PCDH10,
COL15A1, ID4, CASZ1, COL4A1, TBX4, SOX9, ANGPT1, PLXNA2, PARM1, TBX1, TSHZ2, CREB3L1, VSIG2, FZD9, SOX5, EDNRA, COL8A1, CCDC80, PAX2, EYA1, TNC, IGFBP7, HOXA5
